# Progressive psychomotor deterioration

Organism: Homo sapiens
Source: Human Phenotype Ontology gene annotations

Genes with this phenotype in their diseases (14):
- ABAT (4-aminobutyrate aminotransferase): Gamma-aminobutyric acid transaminase deficiency (ORPHA:2066, frequent)
- ARSA (arylsulfatase A): Metachromatic leukodystrophy, adult form (ORPHA:309271, occasional); Metachromatic leukodystrophy, juvenile form (ORPHA:309263, occasional)
- BSCL2 (BSCL2 lipid droplet biogenesis associated, seipin): Progressive encephalopathy-severe neurodegeneration-lipodystrophy syndrome (ORPHA:363400, very frequent)
- CYP27A1 (cytochrome P450 family 27 subfamily A member 1): Cerebrotendinous xanthomatosis (ORPHA:909, frequent)
- GBA1 (glucosylceramidase beta 1): Gaucher disease type 2 (ORPHA:77260, frequent)
- GLB1 (galactosidase beta 1): GM1 gangliosidosis type 2 (OMIM:230600)
- HEXB (hexosaminidase subunit beta): Sandhoff disease (OMIM:268800)
- KCTD7 (potassium channel tetramerization domain containing 7): Progressive myoclonic epilepsy type 3 (ORPHA:263516, frequent)
- PMPCA (peptidase, mitochondrial processing subunit alpha): Autosomal recessive cerebelloparenchymal disorder type 3 (ORPHA:1170, frequent)
- PSAP (prosaposin): Metachromatic leukodystrophy, adult form (ORPHA:309271, occasional); Metachromatic leukodystrophy, juvenile form (ORPHA:309263, occasional)
- SDHA (succinate dehydrogenase complex flavoprotein subunit A): Isolated succinate-CoQ reductase deficiency (ORPHA:3208, frequent)
- SDHAF1 (succinate dehydrogenase complex assembly factor 1): Isolated succinate-CoQ reductase deficiency (ORPHA:3208, frequent)
- SDHB (succinate dehydrogenase complex iron sulfur subunit B): Isolated succinate-CoQ reductase deficiency (ORPHA:3208, frequent)
- SDHD (succinate dehydrogenase complex subunit D): Isolated succinate-CoQ reductase deficiency (ORPHA:3208, frequent)

Identifier: HP:0007272
Synonyms: Progressive mental and motor deterioration
Parent terms: is a Progressive neurologic deterioration
